APBA1 (Homo sapiens): relations recorded in curated interaction databases

APBA1 interacts with ABLIM1 (BioGRID) [PMID 33961781]; ACOX1 (BioGRID) [PMID 33961781]; AP3M1 (BioGRID) [PMID 33961781]; APBA2 (IntAct/BioGRID) [PMID 28514442, 33961781]; APBB1 (BIND) [PMID 11115513]; APP (BIND/IntAct/BioGRID/HPRD) [PMID 8887653, 9321393, 12196555, 12849748, 16458391, 17428983 and 3 more]; ARF3 (BioGRID) [PMID 12842896]; ARF4 (BioGRID) [PMID 12842896]; ARHGEF26 (BioGRID) [PMID 33961781]; ARL15 (BioGRID) [PMID 33961781]; BAIAP2L1 (BioGRID) [PMID 33961781]; CACNA1B (IntAct/HPRD) [PMID 12177192, 16007100]; CAMK1 (BioGRID) [PMID 33961781]; CASK (BIND/IntAct/BioGRID/HPRD) [PMID 9822620, 9952408, 14960569, 15024025, 21763699, 33961781]; CCNT1 (BioGRID) [PMID 33961781]; CCS (BIND/BioGRID/HPRD) [PMID 11115513, 33961781]; CDC20 (BioGRID) [PMID 33961781]; CEP170 (BioGRID) [PMID 33961781]; CFAP97 (BioGRID) [PMID 33961781]; CNTNAP3 (BioGRID) [PMID 12093160]; CNTNAP4 (BioGRID/HPRD) [PMID 12093160]; CSNK1G3 (BioGRID) [PMID 33961781]; DLG1 (BioGRID/HPRD) [PMID 14960569, 15024025, 33961781]; DLG4 (BioGRID) [PMID 33961781]; DSG4 (BioGRID) [PMID 33961781].
APBA1 interacts with ECT2 (BioGRID) [PMID 33961781]; EGLN3 (BioGRID) [PMID 26972000]; ELOVL4 (BIND) [PMID 9321393]; ELP5 (BioGRID) [PMID 33961781]; ELP6 (BioGRID) [PMID 33961781]; GSK3B (BioGRID) [PMID 33961781]; GTSE1 (BioGRID) [PMID 33961781]; HNRNPLL (BioGRID) [PMID 33961781]; HOXB9 (BioGRID) [PMID 33961781]; HOXC9 (BioGRID) [PMID 33961781]; HTR2C (BioGRID/HPRD) [PMID 12006486]; KCNJ12 (BioGRID/HPRD) [PMID 14960569, 15024025]; KCNJ4 (HPRD) [PMID 14960569]; KIF14 (BioGRID) [PMID 33961781]; KIF1B (BioGRID) [PMID 33961781]; KIF2A (BioGRID) [PMID 33961781]; KLHL2 (BioGRID) [PMID 33961781]; KLHL24 (BioGRID) [PMID 33961781]; LANCL2 (BioGRID) [PMID 33961781]; LIMD1 (BioGRID) [PMID 33961781]; LIN7A (BioGRID/HPRD) [PMID 14960569, 15024025, 33961781]; LIN7B (BioGRID) [PMID 14960569, 33961781]; LIN7C (IntAct/BioGRID/HPRD) [PMID 14960569, 26186194, 28514442, 33961781]; LRP8 (BioGRID) [PMID 17428983]; MAPT (IntAct) [PMID 35063084].
APBA1 interacts with MARK1 (BioGRID) [PMID 33961781]; MCM10 (BioGRID) [PMID 33961781]; MCMBP (BioGRID) [PMID 33961781]; MITD1 (BioGRID) [PMID 33961781]; MKI67 (BioGRID) [PMID 33961781]; NET1 (BioGRID) [PMID 33961781]; NFX1 (BioGRID) [PMID 33961781]; NKX2-5 (BioGRID) [PMID 33961781]; NOTCH1 (BIND/HPRD) [PMID 14756819]; NRXN1 (HPRD) [PMID 11036064]; NUDT9 (BioGRID) [PMID 33961781]; OXSR1 (BioGRID) [PMID 33961781]; PAXIP1 (BioGRID) [PMID 33961781]; PIN1 (BioGRID) [PMID 33961781]; PIP5K1A (BioGRID) [PMID 33961781]; PKP4 (BioGRID) [PMID 33961781]; POLRMT (BioGRID) [PMID 33961781]; PPIL2 (BioGRID) [PMID 33961781]; PPP1R17 (HPRD) [PMID 12093160]; PRKD2 (BioGRID) [PMID 33961781]; PSEN1 (IntAct/HPRD) [PMID 11083918, 12196555, 16007100]; PSEN2 (BioGRID) [PMID 12196555]; PXDC1 (BioGRID) [PMID 33961781]; RAB6A (IntAct) [PMID 23737971]; RAB6B (IntAct) [PMID 23737971].
APBA1 interacts with RBM22 (BioGRID) [PMID 33961781]; RECQL4 (BioGRID) [PMID 33961781]; RNF138 (BioGRID) [PMID 33961781]; RPRD1A (BioGRID) [PMID 33961781]; RPS6KA3 (BioGRID) [PMID 33961781]; RSRC2 (BioGRID) [PMID 33961781]; S100A3 (BioGRID) [PMID 33961781]; SAPCD2 (BioGRID) [PMID 33961781]; SLC12A9 (BioGRID) [PMID 33961781]; SRBD1 (BioGRID) [PMID 33961781]; STX1A (HPRD) [PMID 9395480]; STXBP1 (BioGRID/HPRD) [PMID 9395480, 15563604]; SYCP2 (HPRD) [PMID 12514209]; TFB1M (BioGRID) [PMID 33961781]; TJAP1 (BioGRID) [PMID 33961781]; TOM1L1 (HPRD) [PMID 9753324]; TOP3B (BioGRID) [PMID 33961781]; TPX2 (BioGRID) [PMID 33961781]; TRAPPC10 (BioGRID) [PMID 33961781]; TRAPPC14 (BioGRID) [PMID 33961781]; TRAPPC4 (BioGRID) [PMID 33961781]; TRAPPC9 (BioGRID) [PMID 33961781]; TRMT1L (BioGRID) [PMID 33961781]; TUBA3C (BioGRID) [PMID 33961781]; UBR1 (BioGRID) [PMID 33961781].
APBA1 interacts with USP22 (BioGRID) [PMID 33961781]; VSIG8 (BioGRID) [PMID 33961781]; WDR75 (BioGRID) [PMID 33961781]; WIZ (BioGRID) [PMID 33961781]; YRDC (BioGRID) [PMID 33961781]; ZGPAT (BioGRID) [PMID 33961781].
APBA1 is in a complex with CASK (IntAct/CORUM) [PMID 9822620, 10846156, 11865057, 14681455, 15863617]; DLG1 (CORUM) [PMID 11865057]; LIN7A (IntAct/CORUM) [PMID 10846156, 11865057, 14681455, 15863617]; LIN7B (IntAct) [PMID 10846156, 14681455, 15863617]; LIN7C (IntAct/CORUM) [PMID 9822620, 10846156, 14681455, 15863617].